Organism: Mus musculus
Source: miEAA, miRWalk Pathways mature

microRNAs (6):
- mmu-miR-223-3p
- mmu-miR-340-5p
- mmu-miR-26a-5p
- mmu-miR-136-5p
- mmu-miR-181b-5p
- mmu-miR-15a-5p

microRNA set: mmu00520 Amino sugar and nucleotide sugar metabolism
